# Torque teno mini virus 7 hypothetical protein (TT viral orf2) (gene: ORF2)

Organism: Homo sapiens
Source: Enrichr library Virus-Host PPI P-HIPSTer 2020
Set type: human proteins that interact, or are predicted to interact, with a virus or viral protein
Resource: http://phipster.org/

Genes (12):
AP1B1 AP1G1 AP1G2 AP2A1 AP2A2 AP2B1 GGA1 GGA2 GGA3 RB1 RBL1 RBL2
